Organism: Candida tropicalis MYA-3404
Source: Gene Ontology annotations
Aspect: biological process
Evidence codes: IEA electronic annotation

Genes annotated directly (1):
- KAR3 (Kar3p): acts upstream of or within, IEA

GO term: minus-end directed microtubule sliding
The movement of one microtubule along another microtubule, where the motion is directed towards the minus ends of the microtubules.
Identifier: GO:0031534
Parent terms: is a microtubule sliding
